negative regulation of striated muscle cell differentiation (GO:0051154)
Mus musculus, miEAA, GO Annotations indirect mature

microRNAs (14):
mmu-miR-465b-5p, mmu-miR-3087-3p, mmu-miR-149-5p, mmu-miR-137-3p, mmu-miR-129-5p, mmu-miR-26a-5p, mmu-miR-1896, mmu-miR-3064-5p, mmu-miR-465a-5p, mmu-miR-3085-3p, mmu-miR-214-3p, mmu-miR-465c-5p, mmu-miR-92a-3p, mmu-miR-3470b
